Transcription factor: ZNF7 (zinc finger protein 7)
Species: Homo sapiens
Database: TransmiR v3, ChIP-seq

Level 1: binding at a predicted promoter (45):
hsa-mir-10396a, hsa-mir-12136, hsa-mir-126, hsa-mir-1284, hsa-mir-1302-10, hsa-mir-1302-3, hsa-mir-1322, hsa-mir-146a, hsa-mir-197, hsa-mir-29b-2, hsa-mir-29c, hsa-mir-3122, hsa-mir-3128, hsa-mir-3142, hsa-mir-3143, hsa-mir-3155a, hsa-mir-3162, hsa-mir-3188, hsa-mir-3648-2, hsa-mir-3913-1, hsa-mir-3913-2, hsa-mir-422a, hsa-mir-4315-1, hsa-mir-4315-2, hsa-mir-4437,
hsa-mir-4513, hsa-mir-4660, hsa-mir-4685, hsa-mir-4699, hsa-mir-4772, hsa-mir-4793, hsa-mir-5087, hsa-mir-548h-2, hsa-mir-548o, hsa-mir-5688, hsa-mir-6131, hsa-mir-626, hsa-mir-6771, hsa-mir-6806, hsa-mir-6842, hsa-mir-6859-1, hsa-mir-6859-2, hsa-mir-7-3, hsa-mir-7844, hsa-mir-8089

Level 2: binding at a promoter supported by high-throughput data (31):
hsa-mir-1278 hsa-mir-1306 hsa-mir-17 hsa-mir-18a hsa-mir-19a hsa-mir-19b-1 hsa-mir-20a hsa-mir-2277 hsa-mir-3115 hsa-mir-3618 hsa-mir-3662 hsa-mir-4485 hsa-mir-4742 hsa-mir-4774 hsa-mir-4804 hsa-mir-499a hsa-mir-5009 hsa-mir-5089 hsa-mir-5094 hsa-mir-5695 hsa-mir-570 hsa-mir-579 hsa-mir-591 hsa-mir-6070 hsa-mir-628
hsa-mir-6816 hsa-mir-6840 hsa-mir-6859-3 hsa-mir-6866 hsa-mir-92a-1 hsa-mir-942
